Glycolysis
Mus musculus, PANTHER Pathway, Enrichment Map gene sets

Identifier: P00024
Note: members projected from human orthologs

Genes (15):
- Aldoa (aldolase A, fructose-bisphosphate)
- Bpgm (2,3-bisphosphoglycerate mutase)
- Eno1b (enolase 1B, retrotransposed)
- Eno2 (enolase 2, gamma neuronal)
- Gpi1 (glucose-6-phosphate isomerase 1)
- Hk1 (hexokinase 1)
- Hk2 (hexokinase 2)
- Hkdc1 (hexokinase domain containing 1)
- Pfkl (phosphofructokinase, liver, B-type)
- Pfkm (phosphofructokinase, muscle)
- Pgam2 (phosphoglycerate mutase 2)
- Pgk1 (phosphoglycerate kinase 1)
- Pklr (pyruvate kinase liver and red blood cell)
- Pkm (pyruvate kinase, muscle)
- Tpi1 (triosephosphate isomerase 1)
